Organism: Homo sapiens
Source: Harmonizome dataset GO Biological Process Annotations 2025
Set type: biological process
Association: gene-biological process associations from curated gene annotations
Measurement: association by literature curation

Genes (9):
C1QTNF3 DGAT2 FITM2 FUNDC2 LDAH NR1H4 PNPLA2 SIRT1 XBP1

Gene set: intracellular triglyceride homeostasis
Link: http://amigo.geneontology.org/amigo/term/GO:0035356
